Set: ZMAT2 human tf ARCHS4 coexpression
Species: Homo sapiens
Database: Enrichr library ARCHS4 TFs Coexp
Set type: genes whose expression correlates most with the named gene across public RNA-seq samples
Resource: http://amp.pharm.mssm.edu/archs4

Genes (299):
ADIPOR2, AFG3L2, AKT1, AKT1S1, ALYREF, ANP32A, ANP32B, AP1S1, AP2B1, APH1A, APP, ARF3, ARHGDIA, ATF4, ATXN7L3, B4GALT5, BAG6, BASP1, BAX, BCL2L1, BRPF1, BSG, CALM3, CALR, CAPNS1,
CCDC47, CCDC71, CCNO, CD2BP2, CDC34, CDC37, CDIPT, CDK11B, CENPB, CHD4, CHMP1A, CHTF8, CLPTM1, CLPTM1L, CLTB, CMTR1, CNIH2, CNOT3, CSK, CTDNEP1, CTXN1, DAZAP1, DDX23, DEXI, DHX38,
DIAPH1, DLST, DNAJB2, DNAJC5, DYNLL2, EEF1D, EEF1G, EGLN2, EIF2AK1, EIF3A, EIF3B, EIF3G, EIF4G1, EIF4H, ELK1, EMD, ENSA, ERH, ETF1, FAM168B, FAM50A, FAM89B, FBXL19, FLII, FOXO4,
FRAT2, FUBP3, FZR1, GANAB, GATAD2A, GDI1, GET3, GIPC1, GLYR1, GNB1, GNB2, GPR107, GPR153, GPX1, GRINA, GSK3A, GSPT1, GSR, GTF2H4, HCFC1R1, HDGF, HIRA, HK1, HNRNPA3, HNRNPAB,
HNRNPD, HNRNPL, HNRNPM, HNRNPUL1, HNRNPUL2, HNRNPUL2-BSCL2, ILRUN, IMPDH1, INO80B-WBP1, INO80E, IPO4, IRAK1, ISY1-RAB43, JPT2, KHSRP, KLF16, KPNB1, LAMP1, LASP1, LEMD2, LMNB1, LMNB2, LSM14B, MAP2K1, MAP7D1,
MAPKAP1, MAPKAPK2, MAZ, MFN2, MIMS2, MLLT1, MRFAP1, MRPL12, MT-ND3, MTA2, MTCH1, MTPN, NACC1, NAT14, NELFB, NEURL4, NFE2L1, NMT1, NOP14, NOP9, NPM3, NUCB1, NUDT16, OAZ1, OGFR,
OS9, OTUD5, PABPC4, PABPN1, PACSIN2, PBX2, PDAP1, PES1, PEX5, PFDN6, PGD, PHF13, PI4K2A, PICALM, PITPNM1, PKM, PLEKHM2, PPDPF, PPM1G, PPP1R14B, PPP1R8, PPP1R9B, PPP3R1, PPP6R1, PRELID1,
PRKACA, PRKCSH, PRPF19, PRPS1, PSMD3, PTBP1, PTOV1, PTPA, RAB1B, RAB35, RAB5C, RABL6, RAC1, RAD23B, RALBP1, RAP1A, RBM38, RBM42, REXO4, RIC8A, RNF10, RNF187, RNF40, RP11-468E2.1, RPL11,
RPL12, RPL22, RPL26, RPL28, RPL32, RPL35A, RPL7A, RPS10-NUDT3, RPS17, RPS20, RPS23, RPS24, RPS7, RPS9, RPSA, RRS1, RTN4R, SAFB, SART1, SCYL1, SDF4, SENP3, SERBP1, SF3B2, SH3BP5L,
SLC39A7, SMARCD2, SMG5, SNN, SNX12, SPR, SRSF1, SSRP1, STK11, STK16, STK24, STK40, STX5, SUPT4H1, SUPT5H, SUPT6H, SZRD1, TAF10, TAF15, TAOK2, TAP2, TBC1D14, TBC1D22B, TEX261, TFDP1,
TKT, TM9SF3, TMED9, TMEM250, TNIP1, TOP1, TPD52L2, TPRG1L, TPT1, TRAF7, TRIM28, TRIP12, TSPAN17, TSR3, TUBB4B, U2AF2, UBA52, UBE2E1, UBE2H, UBE2M, UBE2Q1, UBE2Z, UBQLN1, UBTD1, UBTF,
UBXN6, UPF1, USF2, USP19, USP5, UTP3, VCP, VPS37C, WDR5, WDR82, YBX1, YKT6, YTHDF1, YWHAG, ZBTB22, ZDHHC5, ZDHHC7, ZFAND3, ZFP91, ZMYND19, ZNF280A, ZNF768, ZNF777, ZNF787
